Organism: Caenorhabditis elegans
Source: Gene Ontology annotations
Aspect: molecular function
Evidence codes: IEA electronic annotation

Genes annotated directly (1):
- tpk-1: enables, IEA

GO term: thiamine binding
Binding to thiamine (vitamin B1), a water soluble vitamin present in fresh vegetables and meats, especially liver.
Identifier: GO:0030975
Synonyms: thiamin binding; vitamin B1 binding
Parent terms: is a vitamin binding; is a cation binding; is a alcohol binding; is a heterocyclic compound binding; is a sulfur compound binding
